Organism: Salmonella enterica Typhimurium LT2
Source: iModulonDB, dataset core
Method: independent component analysis of an RNA expression compendium
Expression variance explained: 0.17%

Member genes:
- STM3516: putative cytoplasmic protein [Function unknown]
- STM3517: putative DNA-damage-inducibile protein [Transcription]
- rtcA (STM3518): RNA 3'-terminal phosphate cyclase (with b3419) [RNA processing and modification]
- rtcB (STM3519): putative cytoplasmic protein [Function unknown]
- rtcR (STM3522): sigma N (sigma 54)-dependent regulator of rtcBA expression [Transcription]

iModulon: rtcR iModulon
Regulator: rtcR
Category: Uncharacterized
Overlap with the known regulon: precision 100%, recall 40%
